Avascular necrosis of bone
Homo sapiens, DisGeNET, all sources

UMLS: C0027543
Class: Disease or Syndrome

Score 0.3 or more (1):
MMP2

Score 0.1 to 0.3 (41):
- COL2A1 (collagen type II alpha 1 chain)
- FAS (Fas cell surface death receptor)
- ARSB (arylsulfatase B)
- C4A (complement C4A (Chido/Rodgers blood group))
- CA2 (carbonic anhydrase 2)
- SCARB2 (scavenger receptor class B member 2)
- CLCN7 (Cl-/H+ antiporter 7)
- CCR1 (C-C motif chemokine receptor 1)
- DKC1 (dyskerin pseudouridine synthase 1)
- EXT1 (exostosin glycosyltransferase 1)
- EXT2 (exostosin glycosyltransferase 2)
- GBA1 (glucosylceramidase beta 1)
- HBB (hemoglobin subunit beta)
- HLA-B (major histocompatibility complex, class I, B)
- HPGD (15-hydroxyprostaglandin dehydrogenase)
- IL10 (interleukin 10)
- IL12A (interleukin 12A)
- MEFV (MEFV innate immunity regulator, pyrin)
- PARN (poly(A)-specific ribonuclease)
- PTPN11 (protein tyrosine phosphatase non-receptor type 11)
- SLCO2A1 (solute carrier organic anion transporter family member 2A1)
- STAT4 (signal transducer and activator of transcription 4)
- TERC (telomerase RNA component)
- TERT (telomerase reverse transcriptase)
- TLR4 (toll like receptor 4)
- KLRC4 (killer cell lectin like receptor C4)
- ELP1 (elongator acetyltransferase complex subunit 1)
- USP8 (ubiquitin specific peptidase 8)
- TINF2 (TERF1 interacting nuclear factor 2)
- RTEL1 (regulator of telomere elongation helicase 1)
- ERAP1 (endoplasmic reticulum aminopeptidase 1)
- WRAP53 (WD repeat containing antisense to TP53)
- NOP10 (NOP10 ribonucleoprotein)
- NHP2 (NHP2 ribonucleoprotein)
- CDH23 (cadherin related 23)
- USB1 (U6 snRNA biogenesis phosphodiesterase 1)
- CTC1 (CST telomere replication complex component 1)
- IL23R (interleukin 23 receptor)
- SH3PXD2B (SH3 and PX domains 2B)
- UBAC2 (UBA domain containing 2)
- IL12A-AS1 (IL12A antisense RNA 1)

Score below 0.1, mostly text-mined (31):
- F2 (coagulation factor II, thrombin)
- F5 (coagulation factor V)
- ACR (acrosin)
- ALDH2 (aldehyde dehydrogenase 2 family member)
- BGLAP (bone gamma-carboxyglutamate protein)
- BMP2 (bone morphogenetic protein 2)
- BMP4 (bone morphogenetic protein 4)
- CD14 (CD14 molecule)
- COMP (cartilage oligomeric matrix protein)
- ACE (angiotensin I converting enzyme)
- DMD (dystrophin)
- EDN1 (endothelin 1)
- FGF2 (fibroblast growth factor 2)
- IL9R (interleukin 9 receptor)
- LEP (leptin)
- LPA (lipoprotein(a))
- MTHFR (methylenetetrahydrofolate reductase)
- NOS3 (nitric oxide synthase 3)
- PLG (plasminogen)
- SREBF2 (sterol regulatory element binding transcription factor 2)
- SST (somatostatin)
- TIMP1 (TIMP metallopeptidase inhibitor 1)
- TIMP2 (TIMP metallopeptidase inhibitor 2)
- TNF (tumor necrosis factor)
- BEST1 (bestrophin 1)
- TNFSF11 (TNF superfamily member 11)
- PER2 (period circadian regulator 2)
- IL17D (interleukin 17D)
- EGLN1 (egl-9 family hypoxia inducible factor 1)
- MYDGF (myeloid derived growth factor)
- IL27 (interleukin 27)
